# SREBF2 (sterol regulatory element binding transcription factor 2) (part 3 of 4)

Organism: Homo sapiens
Source: TFLink, small- and large-scale evidence

Targets, continued:
CHAF1A, MAGED1, SLC5A3, ZNF430, VPS9D1, SLC25A51, PDCD2, ARL5A, ALMS1, BTN3A1, BTG2, DICER1, XRCC1, EZR, FTH1, LRRC26, NASP, DFFB, WDR73, KAZN, DPP7, TM7SF3, NPHP1, CRIP1, SLC7A5,
CDC26, PKIG, CUL2, ARL6, NDUFAF3, FGF21, GCC1, UQCRC2, SLCO4A1, ARL2, SCAMP3, MSC, FKBPL, PRSS36, NDUFB6, STXBP3, SOCS3, SRSF2, MIF4GD, TMEM184C, DHRS7B, SLC25A37, H3-3A, ZCCHC2, WDFY3,
CCDC87, NOD2, NAPB, ABHD17B, ZSCAN21, TONSL, SCAMP4, THAP1, TWSG1, STRIP1, GALK1, VPS37C, ZFTRAF1, RPL14, A1BG, ZNF670, SPRY2, NPAT, SSH2, PEMT, ELP1, ATP7A, TSC2, HK1, PIGBOS1,
EYS, XYLT2, SLC37A1, EPCAM, IKZF4, ZNF326, SLC71A1, FBXO47, JDP2, ABCF1, TMEM186, PTPN14, COQ10B, MYBBP1A, SPRYD7, STAG1, TMEM14C, SSR4, RPL3L, MVD, KMT2D, C1D, CD320, MXI1, ZNF77,
REX1BD, KIF27, CTU2, TMEM131, SBNO1, MED24, SLC44A1, TERF2, H2AZ1, TOPBP1, ZFP62, EIF2B5, CCL3, PRKCI, PPP1R2, UAP1L1, ARHGAP20, DRAM2, RAB7B, TMEM9, ZBTB49, M1AP, ZNF337, AMDHD2, MLEC,
FSIP1, DMPK, SC5D, ADSL, PLEKHM1, IKBKE, PTPN7, OSBPL3, DIDO1, FGF17, GGA1, PGD, C12orf57, ERVK3-1, SHPRH, APLP2, DNAAF9, MAP4K2, BRK1, NSA2, BATF2, KLC2, SENP7, EDEM2, ERI1,
RGS16, MTUS1, TMPRSS9, EXOSC6, NDUFA12, ZSCAN12, ADAM28, LINC03040, MFF, SLC35G2, SREK1, GPD1L, UBA6, CFAP61, HAUS6, DOCK10, UROD, NANS, CDYL, HECTD1, SEC23IP, IRF2BP1, GCSAM, MSL2, ACTR6,
GPAT4, SLC60A2, HMGN4, ZNF229, ZNF84, DSE, TERT, TXNDC11, ARHGEF10, SLURP2, ZNF843, TRPM4, RAP2B, NOL8, NOD1, HOXA1, PLGRKT, BCKDK, STPG3, MECP2, ZMAT3, AFF4, DBN1, TIMM13, RPL35,
ELMOD2, DDX1, NSMCE1, SPTY2D1, TRMT1L, TBC1D9, NUP93, DENND4C, SPC24, KPNA6, LRRC14, GAL3ST4, INPP5K, NKTR, TM2D2, DYRK1B, CD70, THPO, DDHD1, ZKSCAN5, TP53BP2, LGI3, MID1IP1, RAD23B, ZNF433,
MYOM3, TBL1X, KLF4, CDKN2AIP, RGCC, MRPL54, ATM, PTGR2, FIS1, RBM18, DHCR24, FCHSD2, HSD11B1L, DXO, CSRNP1, ZNF346, DPF3, BICRA, KLHL18, AHCTF1, REEP4, DPH1, TMEM156, ZNF93, TBC1D7,
NUP43, PTRH1, TEFM, CRKL, ALG2, ZNF92, PPP2R2D, PRUNE2, DGKA, SLF2, OGDH, POFUT1, VTI1A, SCOC, GSPT1, EXPH5, MED25, PIK3R5, UBE2L5, LATS1, MINPP1, TRIM11, DACT1, ING3, MT-CO1,
PAK2, CPAP, DCAKD, MYEOV, SEC61A1, LUC7L, IFI6, ZFHX2, IFNAR1, UPK3B, AEBP2, LBHD1, LACTB2, ZNF142, MRPS18C, DMAC2L, IRAK4, CAMKMT, PHETA1, DEPTOR, YIPF4, CCDC61, ANAPC11, OAS3, NYAP1,
FAXDC2, PILRA, PSTK, MRTFB, EMC8, EXOSC3, MAPKAPK2, VPS4A, PHC3, DHRS7, RTTN, ANKRD1, POLA1, CCDC183, GMEB1, ABHD11, HOXA4, POLD2, ZBTB20, WDR27, VPS36, SIL1, KPNB1, TP63, CCNYL1,
RNF227, TTC19, CDK11A, FGF4, PTK2B, TNS1, CCDC63, ELMOD3, SEC24A, CCDC24, TMEM187, SLC25A28, UBQLN1, FAM111A, MORN5, VAMP1, RASA4B, CASP4, FZR1, EEFSEC, NAA60, AMN1, INCENP, ZNF362, DCBLD1,
TADA3, C1S, FAM76A, NSD1, COX6A1, TMEM51, SOS2, COQ7, ILK, MILR1, BBC3, PSME1, PTGR3, FBXL6, FCHO2, AJUBA, CFAP47, GFOD1, EIF3K, ESPL1, EAF1, URB2, DCAF5, HS6ST1, BAIAP3,
CATSPER1, FER, FA2H, CCN1, TUT7, USP6NL, SRRM2, ATG10, SF3A2, RNASE4, OLR1, CRIPT, TRIM65, PTDSS2, NCOR2, LTAP1, OPRL1, UAP1, MDC1, TNNI1, CCDC137, TOMM40, SPG21, CBLN1, LYSMD1,
EIF4A2, STXBP2, PIBF1, TAOK3, ELF1, MAK, FAM135A, SLC35E4, RASA3, SLC39A10, BCDIN3D, EIF1, SLC26A6, ZNF385A, CCDC138, IQCH, TET2, MON1A, CPB1, GIN1, UCN, H2BC5, ZBTB44, BCS1L, MRPS7,
ILF3, LAX1, SCD5, MBOAT2, CTSZ, ZCWPW2, PEX5, CDC42, MPLKIP, SLC50A1, CHAMP1, STKLD1, VPS53, TMEM256, CPSF3, EPHX1, ZNF746, CFAP53, DNM1L, MIMS1, FAM167A, ANKMY1, HAX1, MOB1B, SH3BGR,
STRIP2, RSRC2, SUCLA2, METTL2B, TAF8, SNX20, NLGN2, ACVR1, ZNF804A, ACOX2, MAP7D1, ATF6B, ADNP, ZNF382, SLC5A6, PTPN18, THAP4, FCGRT, MCEE, TNK2, KRCC1, NOM1, CELF6, RNASEH2B, TGFBR2,
CD63, PLEKHO1, NMT1, FBLN2, NUDCD3, ACAD10, DAZAP1, CCDC186, MRPL4, PRKRIP1, NUF2, UBE2J2, LGR4, MRPL52, RAB13, EMP2, CLEC6A, RPRD2, VPS41, MRPS21, CAD, POLR2J3, QPRT, NRIP1, ZNF302,
SPP1, USP48, MROH8, MLXIP, CNOT10, RASGEF1A, NRARP, HOOK3, FANCI, BPHL, APAF1, ZNF672, ZNF417, PPP1R3E, MAP3K20, PARP16, PRR15, FLII, ELK4, NLRC4, BATF3, PDPR, H2AJ, CRBN, BAG6,
PJVK, MAP3K13, GABARAPL2, VPS33B, TUBB4B, SUPV3L1, MBOAT1, RHOBTB2, SYNJ2, LANCL2, PIPOX, EIF2B4, CARF, ARMH4, NAB1, PRPSAP1, CPED1, DMXL2, LRATD2, POLDIP3, TMEM175, MPC1L, FES, DIPK2A, UBALD2,
PCSK5, CCHCR1, TOMM5, MINDY1, ABCB9, SNX21, GRK1, CIB2, PEX16, SNAP29, SAC3D1, LARP1, HSPBP1, ANAPC1, CDC73, GPALPP1, LARP4, ATF7IP, MOGAT2, MIDN, RPS23, SYNRG, FNIP1, SNAI1, DDX55,
ACO2, PPP1R8, MEGF8, SSR3, CHFR, IBTK, HOOK2, YOD1, HES2, TMEM106B, CEP120, CNN1, DHDDS, NDUFS1, LPGAT1, RNF149, PSMD3, AGPS, TAFA2, ABCG1, APLP1, GSTA4, TMX1, UBL4B, CDK9,
AGRN, PTP4A3, SLC67A2, LIG1, GLYCTK, GAB2, KDM6B, FAM110C, CHD1L, GMFG, LMAN1L, TEPSIN, MTF2, TPD52, GALNT2, ARGLU1, SHH, DERL2, RPS7, RALGAPA1, RRP15, ZNF805, RCN2, SDC3, C1orf198,
INTS6L, ATP1A4, MIPEP, SMPD1, MDH1, HLTF, POP1, PARPBP, HNF4A, SLC7A11, TSG101, HMCN1, KCNC4, ERLN, BPIFB2, SEL1L2, CENPE, BLOC1S5, AK2, COG2, MARCKSL1, TNIK, ETFB, B4GALT7, PWWP2B,
RHOQ, PRKACB, HSPA1A, HIP1, COPS2, ATXN10, LRRC41, CDK5RAP1, GLI1, HYKK, ANP32A, PURB, SPOP, WDR97, ATP5MG, YPEL1, LMNTD2, ABCF3, ZNF100, FMO4, ZNF566, BCL7B, ATE1, GNB4, S100A9,
EEF2, LRIF1, NELFA, ZXDC, PET117, RRP7A, NEK9, BBX, EIF2A, ZNF211, PRRC2B, MIIP, XTBD1, PUS1, PI4KA, BRME1, NUDT22, ALG9, FANCE, OTUD6B, SPAG5, COL9A3, PSMB4, RNF6, UBB,
STK35, FANCC, TACC1, APEX2, ZNF660, PRSS50, CDH24, MYH9, MED9, FGD4, ESD, ESAM, ISOC1, CCDC28A-AS1, YJU2B, ZNF275, COG8, SMC4, ZNF839, SOD2, ZNF582, ZNF714, LPP, ITPR2, HBS1L,
FOXL2NB, PIM3, KIF3C, EMC6, PAN2, SMCR8, ZNF699, MDN1, NDUFAF5, LAMP2, KLF5, TIMM8B, RRP12, PRKACA, HEBP1, RPS6KA4, CLMP, COL27A1, RAE1, ATG14, TMEM126A, NUDT18, CREB3L4, EPHA4, NUCKS1,
GMPR2, AP3B1, SIX5, RPAIN, HFE, ABCB8, MIS12, OXA1L, ATP2A2, SPATA13, HCAR3, TP53RK, PLPPR2, SGF29, ACTN1, RPS19BP1, RXFP4, WDR45B, CDK14, OCSTAMP, ZNF836, DCK, NAXD, EML1, ZNF579,
RCC1, ZNF367, KLK10, AARS2, GADD45B, MICU2, PASK, DYRK4, MCTP2, TBC1D12, ZNF333, SMARCE1, MROH6, SLC12A8, LZTS1, NCSTN, TBC1D15, SSR2, SACK1G, PLCG2, TACR2, TMEM129, GPSM1, C3orf22, TTLL9,
TSPYL4, HPRT1, RBM48, SPCS2, CAPRIN1, LYSET, AXIN1, SELENOH, ACE, BTD, CAPN10, EGFL8, AVPI1, STK26, CLDN12, MORF4L2, MT-ND4, FBL, MANBAL, UBFD1, MLF1, PRKAB1, GPR141, GLA, SCARB1,
TRIM3, ATRX, ACAD8, TXNL4B, HLA-DPB1, GARIN1B, NDRG1, KRI1, PYCARD, TNFRSF21, SIK2, PABPC1L, MISFA, NLK, RUSC2, TJP3, KIAA0319, CHD3, CCDC88B, HSPA4, SNX30, STING1, PLEKHA4, CD82, PITX3,
OMG, ARHGAP1, SIGLECL1, IRF2BPL, KIF18A, TEX22, ZNF335, SPDL1, CWF19L2, COMMD4, ANKRD39, TIE1, AQP5, RAB27B, CD209, APH1A, NT5DC1, IL21R, ETFBKMT, TECPR2, SMIM3, MTA1, DUSP11, ABCD3, TMEM258,
PTBP1, H1-4, ZSWIM3, GRK5, ZMIZ1, HIVEP1, NARS2, MAP4K5, SUPT6H, BOLA1, UQCC5, CCT2, CBLL1, PHLPP1, CFAP97D1, EIF1AD, REL, MYO1C, IMPA1, MAN2B1, NAMPT, ZNF350, HDAC11, SH3BP4, LAPTM4B,
DLX1, ESF1, CEP89, RFFL, LGALS3BP, USP12, B3GAT3, ARMC9, BRD2, ST6GALNAC2, UBE2S, UBAP2L, CSK, MAN2A2, ADRB1, POLR2I, MRPL53, SIRT1, MYO19, EME1, ADA, MICOS13, DUT, LRBA, CCDC43,
TGFB1I1, YIPF1, NDUFS7, ELOVL5, ELANE, MCM9, SUPT20H, PDPK1, PEX10, BCL3, ACHE, ELOB, RNF26, ZNF707, TPRN, BSDC1, TRABD, TMEM248, CSPG5, LIAS, TXNRD2, RPN2, LEO1, SH3GLB2, SPESP1,
LILRA5, MAPK8, RNF34, LIPE, CPT2, NSUN4, HSD17B14, PRR5, EIF4ENIF1, UBAC2, PDP1, KATNB1, KLHDC3, CTC1, MAFK, CPT1A, ANAPC15, PAX3, IFRD2, KIF6, EN2, MED18, ZNF429, USP10, NFKBIB,
AKT1S1, GUK1, TBCCD1, ZNF773, GRPEL2, HABP4, ZNF16, SLC7A7, CENPF, RNF115, CIMIP5, FBXL3, TAB1, BANP, SLC39A11, SFT2D2, HMG20B, DUSP6, PLEKHA1, DUSP5, PIK3CA, SMIM13, CCDC177, EBF1, NAE1,
CTNNAL1, USO1, VHL, PLTP, C9orf43, TIMM29, ABCA10, RBBP8, UBE2R2, HYPK, PLXNB1, UNC50, CRB1, MYO10, PHOSPHO2, SLC6A8, PAAF1, YKT6, CEACAM7, TREX2, MS4A7, CBX3, NME7, ZZEF1, SLC45A4,
RNF5, AAK1, SURF1, ARID1A, ACSF2, SLC29A1, KLHL36, BAIAP2L1, APOLD1, GAPVD1, TWF2, BORCS7-ASMT, TUSC1, OLIG2, TNFRSF10B, TCTN3, VPS26A, EOGT, MIR9-1HG, ORAI3, NPHP3, ATL2, ZNF594, HSPA14, RNF167,
ASPHD1, PLXDC2, APIP, NAGLU, BAHD1, RRAGC, NR3C1, DOCK2, MIA3, UXT, CCT7, TCF12, PTEN, STOML1, MTMR3, MED23, MMS19, LOC730098, ARMCX4, C11orf21, REXO2, YES1, SLC19A2, NPTN, USP39,
FUNDC2, FAH, COA7, CRY1, CTSA, C1QC, CAT, ABHD3, CCDC25, CCN3, ATP5ME, NCBP3, MRGPRE, CIART, MYO15A, SMC1A, APOM, ZNF559, JMJD4, MDM4, WDR82, MSMO1, DDN, SLC43A2, EXOSC8,
AGPAT1, GLYR1, RSL24D1, FBXL8, RPGRIP1, ZNF525, TBP, CIB1, ALAS1, NOL6, GDPD5, PLEKHA2, CALR3, AGTPBP1, TMEM69, ZNF691, TEF, NR1D2, SERHL2, ZNF768, CEBPB, DNAJA3, CXXC5, KRTCAP2, ARHGAP27,
PAXIP1, CD300E, ATP6V1G2-DDX39B, CKS2, TUT4, CNGA1, YWHAZ, PHTF2, CCT6B, BRPF1, ZNF200, ZCCHC7, EMSY, MAFG, TMEM256-PLSCR3, RPTOR, SAE1, AATF, DNAJC5, POLN, DNAJC24, FTSJ3, EPB41, FGD6, SLC7A2,
SEM1, TRIM46, SAMD4B, KCNN3, WRN, FASTKD1, UBXN2A, SLC25A45, NRDC, DMTF1, RPS21, ZNF439, SMPD2, PSMD14, CEND1, AKR7A2, KIAA1671, POLB, TBX3, FYCO1, SPATA1, TSTD2, FPGS, KLRG1, NAGK,
HMGCL, DKC1, INTS5, ZCCHC17, PFKFB4, RNF20, DUSP4, WDR26, ZNF761, UNK, KLHL12, IL2RG, VPS39, UBAP1, FKBP15, DDX39A, ATP13A1, CCDC163, FCAMR, MRPS17, RUMY1, PIK3C3, RNF151, GUSB, TMEM87A,
MPHOSPH8, RAB7A, TZMP1, GARNL3, LIMCH1, ZNF700, C10orf143, PKD2, NEK7, ATP6V0C, ZDHHC24, DUSP14, FNTA, ZNF609, TRA2B, UBE2B, MEPCE, NRROS, MCMDC2, CCL17, ATP5PB, NHERF1, LRRFIP1, TTC14, VDAC3,
INKA1, ZNF322, FRA10AC1, NT5C, GDF9, SNRPD2, MTARC2, VASP, GLUL, PTMA, GPBP1L1, ZBTB14, CYTIP, TRAP1, YME1L1, MUC3A, CCR5, TBC1D10B, ZFP91-CNTF, ZNF865, INTS9, WAS, RABGGTB, NEK4, PDSS2,
HLX, RPF2, ZNF763, FLYWCH2, RPP25, POU5F1, CTPS1, MOSPD3, PCDH9, ZNF264, RPL32, NUP188, GOPC, UQCC1, COMMD6, RFLNA, POLR3A, SDHD, MKNK2, CHAC1, TIMM23, POC1B, ZNF214, ENOPH1, MST1R,
ZNF207, SMPD3, SLC8B1, ZNF394, RAI14, SREK1IP1, DCP2, ATG16L1, SPATA2, NGDN, UBE2M, ANP32E, PITRM1, TTLL13, GNA14, GSG1, SELPLG, FXYD4, REV1, VPS25, PPP1R12A, ANG, P2RX7, TPGS2, SLC39A4,
TCEA2, CHRNE, CHD9, TBC1D5, SRF, HMGB2, RIMOC1, PPP1R3F, PIGG, ARHGEF1, MRPS5, UBAP2, FOXJ3, ERH, PPP1R12B, FBXO41, OSM, DNAJB5, WDR3, CR1L, LRRC8B, GNPDA1, SLC35E2A, RADX, PTMS,
KIFBP, CENPK, SLC30A1, LZTFL1, LRRC8A, LAT2, ZNF554, ZNF17, PPP2R3B, SELENOK, GOLIM4, DNM1, MKI67, TOM1, PSAT1, UBA5, PPEF1, ASB7, ARIH1, FBP1, ITGB8, HMGXB4, CDC25B, BUB3, NTAQ1,
MTMR11, LUC7L3, RBIS, CCDC40, AQP6, COPRS, SLC35C1, LAMTOR2, TRAPPC1, RBM6, ELOVL4, LRRC63, FBXL16, NEDD8-MDP1, LYRM7, ANKS6, DNAJC7, SDAD1, ACTR5, LFNG, EIF3G, UTY, GID4, STX10, TMEM238,
NUBPL, KBTBD2, OTOF, CD52, CLTC, KDM5A, PRAM1, POLR2M, MTERF2, NT5DC3, BOLA3, RBM27, CCDC17, HINT2, SPRY1, ASL, CRIPAK, P3H4, L3MBTL1, NDC1, SELENOS, ACTL10, SLAMF7, SLC25A20, YBX1,
USP25, RTL8A, HCN3, KDM4D, CD69, CRYBG2, CAPG, WDR6, CSNK1A1, SEC61B, TMEM52B, SUSD6, CSE1L, ZNRF1, ADSS1, DOLK, RMND5A, ZYX, USP14, LRTOMT, ABHD12, GNE, MCCC1, KCTD12, GCNT1,
PTGS1, PCID2, C1RL, PTP4A1, ANKRD17, ARV1, IFIT1, CAPN15, CCDC85C, ARL16, TPCN1, OXT, WASHC3, PIN1, PTPN23, HS3ST3B1, TSPYL2, KPTN, TMC4, SLX4, BCAS2, PYURF, ERAP1, CPLANE1, ARHGAP33,
LY86, STMN3, POP7, OTULIN, ZPR1, RASAL1, TOMM20, TRAF2, KRTAP5-11, TECR, AGBL3, GET4, SPART, JUNB, CISD1, SQLE, ZSCAN10, LMNA, NKX6-3, FBXO32, ZC3H8, MZF1, CRYL1, PGRMC1, LDB3,
HNRNPA2B1, RPL35A, PIGM, NUP155, ERAL1, IDE, PRPF40A, ADAM12, CCNO, CEP41, CLUH, COTL1, KDM7A, GPRIN2, SNRPA1, SEMA6C, SEC24B, CNOT8, HSPB1, LGALS3, KIF1A, SMG1, QRICH1, SCARB2, CDC42SE1,
PIN4, CPT1C, SEPTIN7, DDAH2, EFHD2, CTSH, GNAI2, YPEL2, HNRNPH1, ACTN4, ZNF572, WDR76, ZNF771, PITPNB, LIMK1, MAP1LC3B2, ZNF442, ABCA6, RNF44, KDSR, PITPNC1, GPR153, PPP2R3C, TSTD1, HECA,
PHOSPHO1, TNPO2, WDTC1, ATP5F1A, KIF23, CPA1, IWS1, FAM111B, EMD, NUMBL, CD300LD, ZC3H4, ARL8B, ALS2CL, SETD7, KIF4A, RNF135, THAP10, EDF1, NR2C1, ARF1, ISY1, RPS3A, TNNI3K, GTF3C5,
ARPC1B, NEMP2, MTHFSD, CBX5, ZFYVE28, MIEN1, ZNF695, DENND10, LSMEM2, BLNK, PSTPIP1, MPC1, EXOC3L4, LRSAM1, TSC22D2, SLC35G1, KLK13, PCCB, PLAC8, CENPI, CSTB, SLC2A13, RAD9A, ZNF75A, ROGDI,
EXOSC4, NR6A1, ZNF788P, UBE3A, CSTA, RNFT2, ESCO1, CGB2, EVPLL, RSAD2, PM20D1, BRD8, TMEM217, EMC9, SYMPK, H2AZ2, MROH1, TRIM23, QTRT2, FTCDNL1, AKIRIN2, MXD4, ZC3H12A, RCBTB2, ZNF519,
CLCN7, CNPY4, PLEKHO2, PGLS, HIF1AN, RNF144B, MOSMO, CHMP3, HIC1, TAB3, MAEA, CDKN3, WNK1, ZNF710, NEU4, BABAM2, SP140L, KRT13, SBF1, SLC35B2, LSM6, ANKRD49, SDHC, FASTKD5, GPR157,
TRAPPC12, ASDURF, KDM1B, PRRG2, RUNX3, MOSPD2, SCO1, SMG9, CCDC146, GTPBP4, RBL2, MAFA, GNGT2, VPS26C, AHSA1, TRIO, CD164, ACVRL1, VCPIP1, PLAGL2, LIN7C, CEP19, LRRC58, CRYBG3, CLN8,
IFT172, METTL17, KLHL2, GFI1B, FEM1B, FAM20C, ADGRG6, MARK2, CMAS, GRIN1, TRIM56, ANKRD13D, ZDHHC17, HAND1, STMN1, ULK1, CA5B, SPO11, AMN, UPF3B, NUDT5, PLEKHN1, GNB3, HK2, NCALD,
GABPB2, DTD1, NLRP3, CRAT, ARHGEF37, SFT2D1, HMOX1, PGAP4, NUDT19, C1QTNF8, TXNDC9, NOC2L, RPUSD4, CCDC91, BID, ZMAT5, RARA, SERF2, OBSL1, SEMA4G, CALR, RAB24, RPS13, TXLNG, SETD5,
TCOF1, FAM177A1, ARHGAP24, SERPINF1, TOLLIP, TTLL3, SLMAP, LMBR1L, CALM1, ZBTB10, NELFB, SMIM10L1, NFIB, PSMA1, BMF, MAP4K1, FCRLA, FPR1, LRP3, STK3, ZNF623, NUDCD1, CORO1B, UBL7, CYB5D2,
GFM2, ANOS1, S1PR1, KCMF1, ARFIP1, MAGED2, FANCD2, CALCA, MYL6, AGO4, PPP1CA, SPRED1, LILRB4, TRIM9, COX17, ARPIN, SACM1L, KPNA5, ATP6V1E2, ZMYM3, CREBZF, SLC9A9, RNASET2, HBEGF, UBA52,
CNN3, MCOLN1, FSD1L, ALKBH4, MED13L, OSBPL11, BIRC3, LPCAT1, HSP90AB1, MOSPD1, MYOM2, CEP78, WHRN, PHF13, SIVA1, CWC27, ZNF670-ZNF695, ABHD18, TMEM167B, NDUFA1, LMBRD1, ZNF205, IRAK1BP1, ZNF395, PHKG2,
CABYR, SYTL1, H4C1, HAUS4, S100A12, SNX2, C21orf58, PDP2, TPPP, PPP1R16A, SLC38A6, RER1, DNAJC11, ABR, CIPC, RFX5, GPNMB, PRADC1, GPR20, BMP8A, TMSB10, RABGAP1L, RBM15, ZFHX3, RNF215,
MANSC4, PARP14, LNX2, SAYSD1, CAMSAP2, CETN3, NUDT9, WWP2, TLE1, NAA38, SLC25A43, TMEM52, XIAP, RRP9, SLC35A4, KPNA2, TNFSF10, TIGD6, SH3GL1, HSPH1, PDE8A, SLC35B1, ZNF652, ABHD14B, TAF9,
CEP290, SRPK2, ADIPOR1, SNX25, KHK, ALPK1, ANPEP, PDZD8, ATF1, GET1, RPL10, ACY3, OGT, ISL2, C1orf50, GTF2A1, HELZ2, AFG2B, B3GNT8, TRIM34, SNX4, SLC7A6OS, SLU7, MITD1, MCMBP,
LILRB2, MIS18BP1, PSMB10, HPF1, FXR2, FAM20B, SLC2A8, HGD, KRABD3, CXorf38, CYC1, IFI44L, HNRNPUL1, KIR3DL3, PPP6R1, MRPL55, TUBGCP3, CARMIL1, FYN, SMARCA4, MAD2L1BP, EDEM1, PDLIM7, GALNT10, NUCLEOLIN,
LGALS1, ALG10B, CAMK1G, ZKSCAN3, CHERP, GRTP1, RRM1, KPNA1, IPO13, ETF1, DAPP1, JAKMIP2, GP1BA, BMP1, SYNE4, TAB2, SLC25A4, KRT86, TAS1R3, MTCH2, NFKBIE, TNFRSF6B, KIN, FBXO8, TTI1,
THTPA, ASRGL1, TMTC3, RNF141, GOLT1A, LMAN2L, RUNDC3B, DPY19L4, SPPL2B, TMUB2, H3C1, B4GALT3, PDZD7, NSDHL, KTN1, HJV, SLC67A1, KCNMB4, OXSR1, FNDC4, IL3RA, CIZ1, HYI, HSPBAP1, U2SURP,
MARK3, ZMYM5, PRKAG1, BPGM, TMEM128, MKS1, CFAP298, POGZ, YWHAH, TPRA1, RRAGB, BCCIP, LNPEP, CSPG4, NAGPA, PLBD2, CERS5, DTL, PPIB, DHX58, ERGIC2, ATP23, RAB23, NDUFAB1, MMUT,
FAM156A, RAB5IF, CDC42EP1, FDX1, ABTB1, BAP18, DDX43, POLH, GMIP, MPZ, ZNF136, SEC61A2, KXD1, SPHK1, HEXIM2, GATAD1, LCOR, CHKB-CPT1B, RAB11FIP1, ACTA2, TUBA4A, PTH1R, ACAD9, ANAPC4, STK25,
WBP1L, HNMT, ARL11, HYAL3, GZMM, SV2A, SH3TC1, DNAH14, HDIP1, ACAT1, PDF, ISLR2, SLC12A9, LSP1, NDEL1, TAF7, AAR2, ITPKC, MAT2B, SEC22A, SYVN1, BIVM, FRRS1, METTL18, ITGA7,
DLX4, RCSD1, IDH3G, RPSA, ARL17A, LIAT1, DYRK3, MPHOSPH9, PAAT, PDCD1, EEIG1, PPRC1, PPP3CC, TSGA10, MRPL9, SLC38A12, SPRING, CRYZL1, EPOR, GBP5, TATDN2, HIVEP2, PPP5D1P, KANSL1, BCL9L,
DNAJA1, ZSCAN16, USP16, TMEM47, GALNT1, FERRY3, PSMA7, SGMS2, MYL6B, ATRIP, GORAB, PPP1R13L, RSRP1, TPP2, DCLRE1C, LTO1, TASOR2, D2HGDH, TIMM17A, LRRC46, AFTPH, SLC12A3, MRPL51, PPP1R15A, ZNF324,
C1orf35, TUSC2, PI4K2A, C2CD3, PGBD2, RNF181, ROCK1, OTULINL, RUFY3, UBR7, NME1, CCNI, CMPK2, ARL8A, FBXW5, ZNF420, AGL, ST3GAL6, HOMER1, VAC14, XPO6, ICAM2, CHMP2B, FOXA1, SLC35A3,
SCFD1, SP2, CYB561D1, STIL, KIF1C, RALY, CELSR3, RRN3, MRPL2, CNNM4, DAPK1, GON7, IRAK2, MRPS18B, ZBTB41, LSM14B, CUL9, DHX32, RAPGEF1, DNAJC16, OGFOD1, STEEP1, BICDL2, YTHDF3, NMNAT1,
PHYKPL, RIC8A, SRD5A3, PHLDB1, RFC3, NCAPH2, GALE, NDUFA13, CCDC13, ULK4, PRR3, PARP3, PACRGL, CD274, ALKBH1, UCHL5, NPDC1, ACADM, KLHDC2, LRRC37B, KCNG3, ACTR2, TEKTIP1, VWA3B, ERGIC1,
ARFGAP1, RP2, TBC1D8, PTBP3, PRELID2, STK38L, ZBTB7A, PLEKHB1, COG7, NDUFS5, TBCC, SLC12A7, ZNF587B, PANK2, IQSEC1, CENPC, ACADVL, SHMT2, ATP6V0B, CLK1, NHEJ1, SUSD1, ZNF862, FAHD2B, TOB1,
OGG1, GSDMA, FPGT, AUTS2, BORA, ARHGAP30, QSOX2, DYNC1H1, CNIH3, JKAMP, OASL, ZFYVE19, AGO2, SDHB, QTMAN, MAF, SPATA6, PNCK, GTSE1, NCDN, RNF11, DNPEP, NLGN1, ERVMER34-1, DPH5,
GPAT3, PTGIR, SETD9, INTS12, KRAS, BABAM1, COPG1, ZNF789, GAB1, NFX1, CDK7, PPIL2, DOCK11, RFNG, SEPTIN2, ZNF414, GALK2, EIF4H, SCRT1, NUDCD2, PGBD4, MED31, KIAA0319L, CC2D1A, FOLR3,
SERBP1, NFS1, MAPT, TRIM37, PGGT1B, C17orf100, ADAMTS6, RAVER1, OS9, CYB5D1, HLF, DOCK5, ZRANB2, PSMD9, PPP1R3B, MACROD2, SOX18, TBC1D24, ITPR1, UBASH3B, GGPS1, PRKAR2B, ST3GAL4, MLF2, KHDC4,
ODAD4, MTSS1, SF1, METTL25, EGLN2, CFAP69, NFE2L2, WDR18, ZHX2, NSFL1C, UTP23, NTNG2, MTCH1, ST7L, SMARCD3, NOAZFP, PWP1, OBI1, AGAP3, FHL3, CIAO2B, HYCC2, TMED4, RAB31, CYTH4,
MRE11, FAAP24, SUV39H2, GPS1, LHX6, RPS15A, PIGR, DNAJC4, DPH2, ZNF177, GSTZ1, NDUFV1, COPS4, SIRT4, CRY2, FAM53A, GPR19, TSEN34, HNRNPL, PTRHD1, METTL22, THRSP, BNIP1, CYRIB, CD22,
HSPA4L, ERC2, ZNF273, TMEM151A, PCDH12, THADA, IKBKG, CLMN, TSR1, HNRNPK, HP1BP3, AP1B1, PHF11, KIF21A, MYCBP2, GPRC5C, PSMC2, ZER1, TMEM107, LRRC47, MRPL1, ARHGAP11B, PDGFC, SIGMAR1, ALG1L2,
RFC2, SERINC2, HARS2, ZNF530, STON2, SNAPC1, SIRT6, BET1, ZNF184, PMS2, NTPCR, EMC1, MAP3K2, KDM6A, GCLM, KRT7, BTBD7, MAPK14, MARK4, BCL2L14, ANKRD36, SMIM10, INTS1, HMSD, LCP2,
ALG1, CNOT6, PIP4K2B, WDR62, ZNF226, ZNF69, ZNF852, BTBD10, PPARGC1A, DDHD2, VPS29, GRHPR, PYCR3, AOPEP, C1QA, LPCAT4, LETM1, CSNK1G2, SQSTM1, WDR46, METTL25B, NTRK1, CHKB, ENTPD5, SOCS5,
SPACA6, G6PD, PHKB, DNAJA2, YY1AP1, TMEM8B, TRIM44, DAG1, RSBN1, SYNGAP1, FAM91A1, FLI1, RTCA, TRPM7, ANTXR1, CTSL, VAV2, QSER1, ZC3HAV1, TMEM191B, SMU1, SPEN, LCA5L, CHKA, ALG12,
NAGA, PPM1D, FXYD6, TBPL1, HEATR1, ATL1, ADAP1, SLC16A7, POLR3D, ZNF416, PMVK, GSDMD, GPI, FCER1G, HSPD1, PLEKHJ1, NRXN2, PSMD11, PATL2, CTDP1, ZNF543, MAPK7, NSUN3, CFAP68, POLR2G,
SPATC1, WASL, DCPH1, ATP8B2, TIMMDC1, NVL, C3orf38, CPOX, SH3GLB1, APOE, CRAMP1, C2CD5, ORAI2, MYO9A, RHOC, PAQR4, FXR1, GRK6, ULBP3, PTCD2, ZNF713, SUSD3, TRAPPC14, TMEM141, FOS,
ZFAND4, ORC3, STX12, CCDC9, FBXO4, KIAA1191, CIDEB, RHBDD3, RBCK1, EIF1AY, STK36, STIMATE-MUSTN1, STARD6, OXCT2, YBEY, RPP40, ADIPOR2, ADPRH, VTI1B, TMEM164, CHP1, RXYLT1, PSAP, MYBPC2, TNS4,
GSDME, GAS2L3, PTPA, TRIM2, STRADB, TMED2, FGR, IGF2R, ZNF446, MATR3, CD58, KIAA0513, TMEM64, ANKRD33B, TMEM255B, TIMM9, DPEP2, RNF212, CP, ZNF91, RHBDL3, EAPP, SGK3, EXOSC5, UBXN1,
NCKIPSD, ODAD3, AIF1L, BCAP29, STAB1, BIN2, ADAMDEC1, ZSCAN1, SPTSSA, ELF2, RPLP2, EPPK1, RGS9BP, DRC8, CCDC117, RIC3, CCK, CROT, MED8, RAB36, MFN2, KCNJ5-AS1, CSF2RB, TUT1, HEATR5A,
BORCS8, SLC25A47, MTR, ALDH1A1, HMGA1, PYGL, CDC5L, TMEM116, PDCD11, CARS1, CFAP58, TIGAR, CHTOP, EIF4B, PRRC2C, IRX3, S100A14, CDR2, TRPV2, MUTYH, TOPORS, PTPMT1, UQCRB, HSD17B11, LMO2,
BAZ2B, ZNF3, SMARCC2, CNOT6L, ZSWIM8, TNC, SLC71A3P, HSPE1-MOB4, HDAC3, PRCP, MANEA, PANK1, ENTPD7, AP5B1, ZNF280C, DGKD, ZNF667, KIF1B, PLK2, NPHS1, FANCG, GPT, ID3, MAP3K9, PHF14,
ATP6V0D1, RAB43, SUGP1, PHC2, HK3, OAZ2, PRC1, QTGAL, PFKFB2, GPR162, SPATA12, OLA1, CTTNBP2NL, EIF2B2, B9D2, B4GAT1, E4F1, OR2M4, TRAV22, FLVCR1, ARAF, ZNHIT6, PARP10, APOC2, GPR137C,
ARHGAP12, RAPGEF6, DNAJC18, NCR3LG1, ARHGEF40, CCDC127, ATPAF2, MLYCD, LRRC74B, ZNF133, ZNF593, BYSL, MRPL17, TTLL11, WDR4, CRTAP, CEP72, GCLC, NFIC, BKGD, TLK2, TOE1, LYSMD3, RHOG, EGLN3,
ZBTB18, LDHB, ANKAR, FRMD4B, MARCHF9, IPO9, SDCCAG8, DGCR2, RNASEK-C17orf49, PRSS8, MSR1, PAK1, BMP8B, APOOL, PIGA, TMEM273, ZFP28, RALGPS2, TMEM33, UCK2, VAMP5, TLE6, NUBP2, NPEPL1, ATP13A3,
F2RL3, SUZ12, CPNE3, FCF1, SNN, TAF1A, TMEM223, RECQL, CDK4, TRGV3, ZNF567, STX16, NPRL2, RNF8, THEM4, CFD, PAPSS1, ATP2B4, IFIH1, PEX12, SYT12, TOR4A, OSTF1, ZNF517, HCFC2,
GORASP1, SDHAF1, CEP104, GNAQ, ARFRP1, TCF25, UBE2F-SCLY, ZC3H6, RAC1, ZNF213, PM20D2, UNC45A, FBXO9, SPIN4, DCTN4, GPR35, ARAP1, CUL4B, NCAPD3, RPL31, C15orf61, FNDC11, PLPP6, NIPBL, NDUFB7,
KLK11, CCN5, MZT2B, LAG3, CKLF, TNNT1, PCGF5, GLT8D1, HDAC8, WDR33, GPHRB, IGFLR1, HSD17B12, CCNE1, ITGA5, PTGES3, POU6F1, RPS27L, KMT5A, SYT17, KIAA0753, SNAI3, USP32, ZSCAN20, SLC2A6,
ACER2, ZBTB5, SCML1, NDOR1, PLCD1, ZNF747, OARD1, ZCCHC4, TANC1, LRRC59, IMPDH1, PHF19, RHBDD2, UFD1, DOP1A, AGTRAP, ACOT9, ACTB, HTRA4, PLPP1, CMTM4, BIRC2, EOLA1, GABPA, PLAA,
ZCWPW1, MOCS3, PLSCR1, DDX42, ZC3H14, ITGAL, TMEM242, HMCES, HEXB, CCS, ZNF614, RRAGA, COA5, DDX6, LEMD3, SMYD4, TIMM23B, TRIP4, TAS2R14, HPCAL1, MEN1, CDKN1A, IGFBP6, FAM86B1, RABL6,
TBC1D22A, PLA2G3, ST6GALNAC6, MT2A, TMUB1, PTPRH, CNOT9, STARD8, SLC38A1, N4BP2L2, NICN1, RBM5, UTP11, GGA2, MMAB, NDUFA5, TOR1A, DHX40, DNAJC3, GPR37L1, BPNT1, BICRAL, SNAPC5, CISD2, PAIP2
